Organism: Homo sapiens
Source: Harmonizome dataset ChEA Transcription Factor Targets
Set type: transcription factor
Association: target gene-transcription factor associations from low-throughput or high-throughput transcription factor functional studies
Measurement: association by data aggregation

Genes (1586):
AUP1, RBSN, PRKCI, CCDC51, TFEB, LTN1, ZNF227, ATP5F1D, EIF1B, C19orf53, CDC25A, GGPS1, ZSCAN32, FDPS, ZNF74, RRM1, SYMPK, UBL5, MRPL47, DRC9, GOLGA3, TMUB2, ERI3, PPP1R13L, TOGARAM1,
CEP350, SLC30A6, SNRPD1, ADSS2, KBTBD7, CCDC86, MFAP1, POLDIP2, ALG2, MFNG, SRFBP1, PPIL4, TMEM250, FARSA, NR6A1, TRIM41, RAB29, RPS6KB2, NFX1, RPL32, ZCWPW1, CCDC124, PDE4DIP, NELFE, PPP4R3B,
RSBN1, ARPP19, DFFB, TRUB1, BUB3, COX17, RNU6ATAC, DNM2, WDR24, DDX21, ACAD9, EIF3L, CSNK2B, PIGL, TMEM101, SMIM12, LCMT1, SUPT7L, CACNG6, ZNF337, USP31, ALG10B, ACBD5, YME1L1, SDHB,
UTP23, ZNF529, FEM1A, IRF2, ZNF589, SASS6, CDK19, NGDN, YKT6, RPL21, NUP107, EIF5, ZNF554, NTAN1, ZNF268, ZFC3H1, MRPL30, ZUP1, ZNF527, SNX27, UROD, MFF, AKT1S1, CHD6, ZFAS1,
CNOT4, MED4, SCRIB, DNAJC16, KRR1, ZNF436-AS1, NDUFS2, MRPS11, ATPAF2, RPS27, SPAG8, CCNH, PCNX3, ZNF45, NKIRAS2, SPG7, SELENOH, RPS21, SGTA, PSMC4, RAB30, ABCC5, TARBP2, TIMM22, SPC25,
PSMA1, EXOSC1, CPEB4, GRIN2D, PMS2P3, PPP2R5B, MRFAP1L1, SNHG3, ZNF32, SLC25A19, TRAPPC13, ZNF542P, RIOK2, EDEM2, SLC35B1, AAR2, MRPL44, IPO4, CAB39L, NRDC, ATF6, SRPRB, MED15, ZNF646, ZNF790,
WBP2, NUDCD1, CIPC, OPA1, ZNRD2, TOR1AIP1, KIF20A, EIF3B, CTDSPL2, UBR1, CCDC150, COX4I1, EDEM3, S100PBP, HIGD2A, EOLA2, MRPS18B, RIDA, DHX33, DNM1, ZNF570, WDR83OS, CMPK1, CCDC47, TTC1,
ATG101, GGCX, TRAPPC2B, CHMP4B, PNISR, IRF2BP1, SURF6, DHRS7B, PRKAB1, NDUFV1, KIF11, CENPP, STK25, ZNF605, GEMIN7, ZNF689, ZNF682, TM9SF4, ARMC5, LMAN2, CHD8, ZNF551, GSTZ1, MRPS16, TPRKB,
RAD52, SCAMP3, PIH1D2, ARF4, CLPTM1L, TTLL9, UBAP2, UBA52, MZF1, SNHG11, AHCYL2, ZNF573, FIS1, VTI1A, EIF3D, CEP57L1, NUP205, NCSTN, SFSWAP, COPS7A, ETF1, ZNF165, TCEA2, RBM42, SF3B2,
SEM1, CNOT2, TRAK2, SNIP1, DNAJC19, KATNB1, MARS1, CDK5RAP2, AHCTF1, PLCG2, TMEM160, LYSMD1, WNK1, ARL14EP, C11orf58, PSMB7, PSMC1, POLR1H, CIAO1, SPRTN, PHF12, GPR108, WAPL, PAK1IP1, SUGT1,
CEP162, PLD3, NRDE2, ZBTB38, CEP44, MAEA, RAB18, LCORL, NDUFA9, ZBTB11, MFN2, CTU1, ZNF416, GTPBP10, PNKD, NUP214, FBF1, RPS3A, PSMB5, SEPSECS, MEN1, SNORD1C, C1orf159, ZNF211, ZNF3,
ATP6V1D, WDR89, U2SURP, FABP2, SART1, NELFA, WRAP53, CD70, DNAJC11, AKT2, TIMM10, FBXO9, TRMT112, ZNF599, TMEM214, RPS25, RPL11, CAND1, DDX47, ADCK1, DDX18, NAA15, RNASEH2A, MRTO4, TOR1A,
SIPA1L3, RPF1, ZNF419, SETMAR, MGST3, AKAP8, TOMM6, PSMB6, KBTBD4, ZNF417, DARS2, VMP1, CLN3, ZNF24, DCAF8, PA2G4, WBP1L, TIAL1, DDX41, TOX4, SNRPE, SPTBN1, CWC25, ATP6V1F, CTF1,
UBE2V1, RPS11, PCM1, ACTR1A, ZDHHC14, TSFM, VCPIP1, TSN, CARM1, CYB5D2, ZNF552, REXO1, KLHDC3, DCTN5, TOR1AIP2, RBM5, TOR2A, RPL14, NOSIP, LAMTOR3, LARS1, CD2BP2, ZNF17, ATXN2L, ADPRS,
SLIRP, HINT3, ZNF583, TMEM39A, MCRS1, RPP30, TMCO1, CCDC59, RPL5, SNRPD3, PROSER3, CCT8, TMEM143, LOC113230, RBM39, ERF, PRPF18, RBM48, ZNF585B, NUP153, RPL13, HIF1AN, AP2B1, RXRB, GTF2H1,
EIF2B1, SLC38A7, LDAH, DEDD, PARS2, THRAP3, ARL8B, SECISBP2, DDX46, FBXL18, ZNF549, TMEM209, MTMR9, PDCD10, DLG4, SMPD3, NOS3, PPP1R7, CSTF2T, FBXW7, HAUS6, CRTC2, RPS14, POLK, SAP30BP,
COMMD9, MICOS13, SAFB2, RPS13, RPL27, SSNA1, TNPO2, AASDH, KRTCAP2, TSLIG1, VEZT, RPL22, PFDN6, MAP2K3, INTS1, ZNF225, SART3, PHB1, MAX, VTA1, DPM3, MRPS31, RAB5C, PHKB, NOP14,
OVCA2, RWDD1, MGRN1, SNHG10, FAF1, TMEM248, ZNF343, ORC4, AP1G1, ASB7, TAF5, ZNF691, MPI, LYRM7, ZNF25, ZNF79, MRPL10, GPS2, ZNF565, DGAT1, TIMM21, RPS15, PRAF2, ZNF446, CLTC,
AREL1, WDR53, CREB3, MTR, PSMF1, CALM1, SERP1, ZNF302, THAP6, CLPB, TBP, RAD18, NOC4L, MRPL54, WDR5B, SRRT, TTC31, GRWD1, FNTB, RACGAP1, ZNF180, PSMB3, TDP2, POLRMT, TTBK1,
BTRC, UTP25, ZNF764, TBL3, TOP3B, POLQ, HEXIM1, NAT1, SMG7, NUCB1, VPS41, FBXO38, TIMM13, MED27, FBXO31, ALKBH3, EMG1, ISY1, TXNDC9, LETM1, ZNF226, MUTYH, DIDO1, TMEM161B, BANP,
SIRT6, PRPF19, MRPL9, DPH2, TMEM109, MRPL34, CHERP, VIRMA, PIGU, HARS2, MRPS33, ESF1, GTPBP4, ZFYVE28, ATP5PO, UBE4A, FCSK, PTBP1, IPO11, XPOT, INTS12, GID4, RBL1, ALG10, MRPS10,
TSNAX, METTL17, FBXL19-AS1, VIPAS39, HEATR1, ZRANB3, SRCAP, UTP11, RPS26, ZBTB45, PRSS2, TMED5, COX7C, UBQLN1, EIPR1, STX4, CHCHD3, GSK3A, SUPV3L1, ZNF587, TBPL1, SKP2, RAB1B, PHF21A, CDK11A,
USP48, FKBP1A, PGM2L1, ZMPSTE24, ERLIN2, FTSJ1, TMEM147, STOML2, FBXO48, C6orf89, PCBP2, UBXN4, U2AF1L4, FAM32A, UGGT1, CLINT1, NOP53, CSRNP2, IER2, SEC13, METTL4, IK, HSPA13, MRFAP1, COQ4,
LTO1, CBR4, HACD2, TMEM245, ZNF2, LRRC47, TBX6, GAPVD1, PSMB2, INO80E, EHMT2, FEN1, R3HCC1L, PEX12, ZNF84, ERAL1, LRTM2, CPT1C, SLC35A5, PPIL3, MAF1, AZIN2, LTAP1, HUS1, RBM8A,
HSPA9, NCLN, ACP2, RPS6, MRPS28, PCOTH, PEX14, MCM3, DAAM1, LSM10, C6orf62, ZNF133, KCTD21, AURKC, ACOX3, USP30, CUEDC2, DHPS, SNX16, ZC3HC1, RANBP2, ZNF394, SNRNP200, LIN37, CRADD,
NUDT9, MRPL42, MBD1, NBPF1, TMEM115, C2CD3, RPA2, KIF15, GTPBP3, TOMM22, ZNF576, SERBP1, CHRNB1, RETSAT, RALGAPA2, USF1, ZMAT5, UBL7, ZNF143, DAZAP1, PRORP, IPPK, CHMP1B, RPS16, ZNHIT6,
SRRM2, TMEM79, TIMM10B, HBP1, SF3B5, SEC22B, POLR3F, CCDC28A, CNIH4, RER1, ZNF580, MFAP3, TPR, DCP1A, ZNF484, MED24, DFFA, PRPF31, MIR22HG, TIMM29, FBXW11, RNMT, EMC3, DPH3, ATP6V1E1,
GFM2, SUPT4H1, ZMAT2, C8orf76, BDP1, RTTN, ZNF277, U2AF2, XRRA1, ZNF134, LUC7L, RBM22, BCLAF1, CCT6B, RPL29, ERH, WTAP, RACK1, NR1H2, SRSF11, FKBP15, RIMOC1, ZKSCAN4, TUT1, EXOSC4,
WRAP73, BET1L, NUMA1, PPP1R12C, RUVBL1, ZNF408, ZC3H15, DESI2, EPCIP-AS1, ACTR6, LLPH, MANF, TRIAP1, CYB5B, PPIG, EFTUD2, CAPG, KCTD5, TPD52L2, ESCO2, ZSCAN22, CCDC191, ZNF251, PIH1D1, PNPLA6,
ZNF230, STRIP1, WDR4, RBM28, MAU2, CDK5RAP1, ATG4B, MTREX, LMNB2, RALBP1, AP2S1, MRPL1, TUFM, ZNF460, RPL7L1, NDUFA3, PRCC, NBR1, LRRC41, SYS1, STAU1, UQCRFS1, RBBP5, AHCY, TMEM230,
RABAC1, SF3B4, TMEM102, NDUFA13, BET1, CCDC117, SYT13, MUL1, ERCC5, AKIRIN2, NCBP1, RNASEH1, UBE2Q1, EIF2B5, MED18, CSDE1, TAF9, DMAP1, FAM133B, PSMD4, MAD2L1BP, ZNF815P, COX7B, NPRL2, ABCF2,
SPTY2D1, HSPA14, IFT46, TOMM7, UBR4, CCNL1, RPL36, SEL1L, FMC1, ZNF862, TYW2, ZCCHC9, SF3A3, EXOSC6, SLC25A32, PPP1R15B, NUP155, ARL16, NARS1, FUZ, TDG, POLR2E, DNAAF10, ZNF260, PAFAH2,
CNOT1, UNKL, DHX38, STK11IP, SNRPA1, PSMA2, NDUFB3, CIAO2A, KIAA1191, ZNF451, PAPOLA, DDX23, AIRIM, TCP1, ZNF776, LNP1, HSPH1, RAB7A, PTRHD1, UBAC1, ANGEL2, NXT1, COPE, DCPH1, ZNF200,
MTFP1, ZFP1, RRP15, KHDC4, SCFD2, RTN2, RBM25, ZNF566, RBM6, NUP88, AFG1L, KPTN, SEC24C, CLP1, CLPX, AAAS, LSG1, CCNT2, TMEM222, DAXX, STOML1, DHDDS, ASXL1, PSMC3, CIAO3,
POLE3, ZNF37A, DNAJC17, SPNS1, TFAP4, CCT4, GUF1, PSMD6, MRPL20, ARV1, ALG14, THYN1, EIF4E, OARD1, GHITM, COX14, RPL23A, CEP63, PRPSAP1, KAT5, SEC23IP, ST3GAL2, UQCC1, TBC1D23, PURB,
RPL34, MED11, RPL13A, ATAD3A, DIMT1, REXO4, THAP11, PFDN5, PNN, CALCOCO1, RPL38, ZNF473, AP5M1, UCHL5, SMCR8, KYAT1, SNRPC, RANBP10, CLEC16A, VKORC1, UCKL1, RPS7, SGF29, DNAJC7, LARP7,
NTHL1, ATP5MJ, SDHAF3, TTC32, GUSB, JMJD4, HMG20A, METTL18, MRPS25, SLC7A6OS, ZNF546, CDC6, IFT20, SDCCAG8, IER5L, SLC33A1, IZUMO1, PRMT6, MAP1LC3B, ZNF354A, BUB1B, NFATC2IP, CTNNBL1, NOLC1, TSSC4,
ZNF317, ICE1, MCM10, GTF2B, ADPGK, POLR1B, PSMD1, INTS4, RPL32P3, DNAJC9, DPAGT1, GINS3, LAMTOR5, MRPL11, NCBP2, SMUG1, MRPS23, COPS4, ZNF782, IFT70B, CLPTM1, CYSRT1, RIC8B, EXO1, BOLA1,
RPL26L1, DUS3L, ZNF304, TRAPPC3, SUPT5H, THAP12, EXOC4, JTB, WRNIP1, RPRD1B, PPCDC, CBLL1, CCT7, ZNF175, COASY, PRKCSH, NOL6, LZTR1, ANAPC15, PDE12, BIRC5, PPP1R11, ZNF567, ZNF584, ZNF287,
CACYBP, RC3H2, GIN1, B3GALNT2, MYBL1, WDR36, SEC11C, API5, SLX4IP, GABPA, BICD2, GEMIN6, IPO7, FASTKD1, NICN1, LAS1L, ZNF747, NDUFA7, FTL, WDR75, MRPL50, BRF2, COPS8, TRPC4AP, HBS1L,
FBXW9, FAM222A, XRCC5, SIRT4, NFKBIL1, GTF2H4, PANK4, ARMC1, DNAJC14, MMACHC, ZNF335, ACAD10, SRSF1, COPS5, GON4L, HSP90B1, ZRANB2, COXFA4, METTL26, GMPR2, ZSCAN25, ZBTB17, HSD17B12, TNPO3, SSBP1,
CDC123, DCAKD, SIRT2, TRMT10A, PLEKHA1, PUM3, ABLIM2, AIMP1, DYNC1I2, CCNT1, CHEK2, MRPL13, PLAA, ZCCHC4, SSR2, LIG1, IFRD2, STXBP5, ARSK, BAD, MRPL24, ELOC, ZNF586, MKRN2, PAGR1,
DUS2, ZC3H10, ZNF331, APH1A, PHF23, DBF4B, NAPB, WDR59, NUP58, BAX, DCTN2, ZFP91, TMEM87A, PRUNE1, SH2B1, SPTLC1, TUBD1, PLOD3, FBXL15, ATP6V0B, CHM, SELENOI, PRKCG, CCT3, MYL6B,
DNAJB12, AURKAIP1, ATP5MC1, GPBP1L1, ATG7, BABAM1, UTP3, TACO1, AP2M1, ITPR1, KMT2D, SZRD1, CYB5D1, DYNC2I2, MAP3K7, MCTS1, PLEKHA4, DCAF1, ARL6, PDSS2, TMEM94, SNX3, CCDC22, WDFY2, PCNP,
TICAM1, ZNHIT3, ZNF169, RDH14, ACP6, TRMT1, LENG8, PPIL2, NFXL1, CDCA8, EMSY, ZNF181, LEMD2, IFRD1, KAT7, EIF1AD, SLC38A9, RPL6, DPP8, FIZ1, TAMM41, ZFYVE1, MAPKAPK5, CCAR2, RDH11,
SKA3, ENOX2, RPP14, RNF10, HEXA, CFL1, BMS1, ZNF548, YJU2, DERL1, ACADVL, BOD1, RAB5IF, BCAT2, ZNF530, TRMT10C, ATP5MF, PSMD7, SNRPB, TOMM40, PTDSS2, HCFC1R1, LMTK3, CEP290, RRAS,
BAG6, RNF121, CACTIN, ARL4D, UBR2, WDR18, AFTPH, E2F4, SNAPIN, CAPN10, VRK1, EEF2, MRPL53, MIAT, STX16, GFUS, ZBTB7B, IDH3B, PSME3, PEF1, ZNF219, MED23, ZNF354B, DYNC1H1, HDAC8,
KNSTRN, VPS35L, ZBTB6, CTNS, BBIP1, BORCS7, NAT10, TTC33, TMEM11, CNST, NANOS2, RPL3, SCARNA16, PEX26, ATG4C, SF3B6, MRPS18C, IWS1, SMARCAL1, KLHL24, TRMO, LSM5, CLDND1, CPAP, IFT70A,
DSTYK, NDUFAB1, COX16, ARMH3, MRPL21, PPRC1, ETFDH, SNRPB2, NRXN2, PRP4K, FAM168A, PSMD3, EIF3K, ZNF846, RPS23, PEMT, DET1, ATP13A1, CWF19L1, SH3BP5L, PRPF6, DPP9, MTRF1, XTBD1, MTG2,
KLHL20, GATB, FDXR, AQR, MED29, N4BP2L2, SEC61A1, WASF1, UBALD1, BOD1L1, RPS12, CNOT9, ZSWIM8, ZNF628, C12orf43, GBA1, TMEM167B, DNTTIP2, SDHD, USP16, WDR43, SCP2D1, POLR2J2, NAPG, TMEM43,
SLC25A53, SRPRA, TMEM208, MXI1, DPH7, FTO, METTL3, HIPK1, SNAPC3, EMILIN1, MIGA1, COPS2, ING3, CLNS1A, RBL2, NUTF2, CHCHD6, RPLP0, YTHDC1, PEX3, MVB12A, ELP3, SLMAP, ZNF213, PDCD11,
THOC1, SLC35E1, RARS1, DNAJA3, TIMMDC1, VPS50, HAX1, RAD1, ABI1, TFIP11, TTC14, SSU72, VPS52, HSPE1, TRIP4, ERP44, DPM2, FARSB, DXO, EED, GPKOW, CYCS, CDC26, DGUOK, PNPT1,
MEX3A, SWT1, NACA, ING4, PANK3, INCENP, SAP30, SEC61G, CXXC1, COG3, ZNF696, CSTF1, DHX30, CDK5, ZNF518A, TRAF7, ELP6, PTMA, PDE6D, ABHD16A, FASTKD4, ECD, ARK2N, RPS19, PPP1R12B,
TAF11, RBM41, FYCO1, GOSR1, CTDP1, HIKESHI, RAB1A, CDK12, MRPL19, ZNF384, ZNHIT2, TMEM59, RPS9, ZNF14, GORASP2, SCARNA2, ZNF571, IPO13, UBXN6, BRMS1L, CEP97, ABRAXAS2, TSLIG2, SETDB1, VAPA,
SUCO, GSPT1, CDKL3, NDUFB7, SUCLG1, UBXN8, NUF2, PSMC5, RPL9, SYT3, CALR3, FBXO46, RAD51B, GTF3C2, UBXN1, TRMT2A, NOL7, ZNF444, USP8, NUP54, ZNF688, USP5, NSUN2, BLZF1, MED6,
EIF2S2, KLHL18, PIGG, SLC25A44, ZNF569, C12orf57, MAGOH, MRPL12, ZNF33B, PSMB4, DHX8, SHLD1, SLC35B4, SDR39U1, PUS3, PTPN23, SCAMP4, DNAJC25, TOMM5, SNAR-D, TMED9, ZNF235, RPLP2, CAVIN1, SPHK2,
WDR12, KBTBD6, BSCL2, ZNF345, HEXIM2, SYT5, OXSR1, CARS1, ANAPC5, JOSD2, TTI2, PIK3C3, NME1, GDAP1, TGDS, RABL3, PRR14, CNPY2, SCAND2P, COX7A2, RALGAPB, EIF3F, ABT1, RPS15A, CCDC90B,
HMBOX1, CLHC1, LRFN3, SCYL3, PES1, NOP58, RPL26, NDUFS7, MED19, P4HA2, TAB3, RNASEH2C, EMP3, HEMK1, M6PR, NIP7, VPS72, ZNF749, ZNF837, ZFP14, ASB3, ATG4A, THAP1, TMBIM6, NOL12,
SNW1, MRPL3, INO80B, ORMDL3, CPEB3, UNK, EIF2B4, IMP4, ZNF550, RPIA, WASHC3, DDA1, CCDC174, RTEL1, DMAC1, LONP1, CCDC146, RAB8B, TMEM33, WDR77, NDC1, IPO8, DDX39A, SLC17A7, CUTA,
BRMS1, DDX19A, RPL12, MADCAM1, ZNF513, ZNF500, BLOC1S5, SCAND1, DNM1L, COA8, RPL7, CCDC77, NKIRAS1, CA11, PGBD4, POP4, ZW10, PRKRIP1, LTA4H, CFDP1, RPP40, MRPS15, ZNF148, C1D, RPL37,
ZNF256, NSUN5, NCDN, VTI1B, RPS3, POLR2C, SRP54, CBX1, ZNF224, RB1CC1, FAM76B, EPRS1, ZNF613, ALKBH8, TMED10, PPP6C, YWHAG, PSMD8, ZC3H11A, LAMTOR2, ZCCHC8, GARS1, AP5S1, USPL1, ZNF773,
ALKBH4, CWC22, PHF13, TERF2, WDR74, VPS4B, LEO1, ECHDC1, POLR2K, UQCRC2, COA6, RPS5, TRMT6, CLPP, LAMP1, SNX5, ADO, ZBED8L, PMM2, CLASP1, BCAS2, NAF1, CRK, PSMD11, ATG16L1,
KBTBD8, SLC35A1, MAGOHB, NECAP2, SSR3, RPL8, RPS20, RPL24, JRK, MTOR, CCP110, KPNA1, FERRY3, RTF2, ZNF420, CWF19L2, PEX13, TPGS1, GNL3, ADAT1, UFD1, DNAJC12, KCTD10, ZNF26, CDK8,
WDR7, GFM1, ARFRP1, ZNF684, PCBP1, RPL23, SDF4, MRPS22, GGA1, NDUFB10, LINC00235

Set: ETS1
v-ets avian erythroblastosis virus E26 oncogene homolog 1. This gene encodes a member of the ETS family of transcription factors, which are defined by the presence of a conserved ETS DNA-binding domain that recognizes the core consensus DNA sequence GGAA/T in target genes. These proteins function either as transcriptional activators or repressors of numerous genes, and are involved in stem cell development, cell senescence and death, and tumorigenesis. Alternatively spliced transcript variants encoding different isoforms have been described for this gene.[provided by RefSeq, Jul 2011] (NCBI Entrez Gene Database, 2113)
Link: http://www.ncbi.nlm.nih.gov/gene/2113
